# future brain neural crest

Organism: Mus musculus
Source: Alliance of Genome Resources curated wild-type expression
Aspect: anatomical structure

Genes expressed here (15):
- Cdh6 (cadherin 6): (TS13, RNA in situ) PMID:9126293
- Grk2 (G protein-coupled receptor kinase 2): (TS12, RNA in situ) PMID:11044616
- Hsp90aa1 (heat shock protein 90, alpha (cytosolic), class A member 1): (TS12, immunohistochemistry) PMID:12136260
- Itga4 (integrin alpha 4): (TS12, RNA in situ) PMID:11118892; (TS13, knock-in reporter) PMID:12021259; 2 more
- Lpar1 (lysophosphatidic acid receptor 1): (TS13, RNA in situ) PMID:18924241
- Mafb (MAF bZIP transcription factor B): (TS11, RNA in situ) PMID:9895323
- Nrp2 (neuropilin 2): (TS13, RNA in situ) PMID:17443771
- Parm1 (prostate androgen-regulated mucin-like protein 1): (TS14, RNA in situ) PMID:22766399
- Skil (SKI-like proto-oncogene): (TS14, RNA in situ) PMID:8834472
- Snai1 (snail family zinc finger 1): (TS13, RNA in situ) PMID:9671584; (TS13, RNA in situ) PMID:18448090; 1 more
- Snai2 (snail family zinc finger 2): (TS13, RNA in situ) PMID:9671584; (TS13, RNA in situ) PMID:10655586
- Sox11 (SRY (sex determining region Y)-box 11): (TS13, RNA in situ) PMID:20596238
- Sox12 (SRY (sex determining region Y)-box 12): (TS13, RNA in situ) PMID:20596238
- Sox4 (SRY (sex determining region Y)-box 4): (TS13, RNA in situ) PMID:20596238
- Tfap2a (transcription factor AP-2, alpha): (TS12, RNA in situ) PMID:11118892; (TS13, RNA in situ) PMID:11118892

Further genes annotated to more specific terms (19):
Olfm1, Sox9, Foxd3, Nab2, Nedd9, Ets1, Gpc4, Crabp1, Pbx1, Pdgfra, Sox10, Crabp2, Flrt2, Flrt3, Msx2, Hoxa1, Arid5b, Msx1, Adh7

Identifier: EMAPA:16091
Parent terms: is a neural crest; part of future brain neural fold
Child terms with annotated genes: future midbrain neural crest (13); future prosencephalon neural crest (3); future hindbrain neural crest (20); prosencephalon neural crest (2)
